Organism: Homo sapiens
Source: DSigDB
Evidence: ChEMBL activity

Targets (1):
- ALDH1A1 (aldehyde dehydrogenase 1 family member A1): Potency 7943.3 nM

Compound: 4-Methoxybenzaldehyde
